ZNF318 (zinc finger protein 318)
Homo sapiens, ChEA3 tissue library, breast

Content: genes co-expressed with the factor in samples of this tissue

Co-expressed genes (299):
POLH, QSER1, ASXL2, LATS1, WNK1, TCF20, USP24, CEP192, XPO5, MKI67, HUWE1, NR2C2, MDN1, SCAF4, ASH1L, PRR14L, MTCL2, SMG1, TULP4, AGO2, KMT2A, R3HDM1, USP34, KIAA1549, NUP153,
ZKSCAN8, SOS1, PRRC2C, CEP97, EP300, ZNF507, ATXN7L1, TICRR, GATAD2B, ANKRD17, TASOR2, CLOCK, ATF7IP, NHSL1, TRRAP, PRKDC, PRKD3, NUP214, TET1, UBN2, ALMS1, NCOA6, CKAP5, RBM33, SMARCC1,
TGOLN2, ELK4, HIVEP1, NFYA, AP000662.9, MUC16, BP-2171C21.5, STRN, PHC3, UBAP2L, RAVER2, LRP6, KDM1B, FCHSD2, PROSER1, CCDC14, MED14, RP11-598P20.3, SFT2D2, ICE1, ERC1, RP11-274B21.1, USP13, EIF2AK2, EP400,
KMT2D, CILK1, ZBED4, LRRC37A4P, AK3P5, TET3, CNOT1, ARHGEF11, PHACTR4, PIGCP1, PRDM2, DDI2, LLNLF-176F2.1, DHX57, FOXJ3, ZMYM4, ZNF621, MACF1, KDM3B, RP3-525L6.2, HACE1, PIKFYVE, OTUD4, SMG7, TRIP12,
MAML2, SYNJ1, POGZ, UBR2, USF3, BICRAL, SMCHD1, HELZ, TTLL4, ABCA13, POMK, CENPF, ZNF571, MGA, MCM9, POM121, CBX5, AC007000.10, SEC61A2, RNF169, MDC1, HNRNPA1P68, MSH6, VPS13A, SPDYE1,
ZDHHC23, RNMT, NDUFS5P1, STIL, WDFY3, RP5-916O11.3, ZBTB24, AFF1, SETD5, ZNF93, PHACTR2P1, FAM168A, ZBTB39, INVS, PUM2, CREB3L2, ZNF407, AC093826.1, PRPF8, RIC1, TARBP1, ZNF106, CLCN5, SHANK2, RPS20P4,
SPDYE16, SLC2A3P1, FAM20B, NAPEPLD, IPO9, LIMD1, MTMR12, ZNF695, PIK3C2A, SRCAP, BIRC6, PTK2, UPK3BP1, CEP350, MRTFB, PTAR1, KRR1P1, AMER1, CHD7, ZNF280C, VPS13D, RAPH1, FLRT1, PAXIP1, NF1,
REV3L, PHF3, NIN, LARP1, NIPBL, CLEC7A, KIF24, GUCY2C, YES1, TMED11P, GPATCH2L, TRAPPC10, DOCK7, ZFP91, CTB-20D2.1, AAK1, RP11-157L3.6, CCP110, RP3-522J7.5, INO80D, OTULIN, CCNJ, RP11-274B21.2, NSD1, TNRC6B,
HELLS, APAF1, YLPM1, LYST, PRRC1, RP11-767N6.2, NUP50, HECTD4, PHF6, NUP160, SNRNP200, RP11-775J23.2, UBR4, TNKS, ICE2, MIB1, PRRC2A, DDX17, RP11-136C24.1, ZYG11A, PHF8, PLAGL2, RBM12B, SETD2, TP53BP2,
SPEN, ZFHX4, CDC73, YTHDF3, KPNA4, AHCTF1, NHLRC2, SIMC1, SNRPGP18, CAPRIN1, PKN2, ANKRD30BL, ARID1A, RP11-84O12.2, AGO1, AFF4, ZFR, TAOK1, KIAA1549L, MTRNR2L8, RP11-438N5.4, HNRNPA1P49, KLHL23, IGKV3D-31, CREBBP,
ZNF750, CIT, TUT4, YEATS2, ZNF37A, TRIM44, ZNF460, POLA1, TRIM66, LRRC37A17P, TMEM14EP, SIN3A, RP11-300D11.3, NDUFS1, RBM12, PATL1, HEATR5B, PPRC1, RP11-206L10.2, PRDM4, SPDYE15, RP11-174O3.4, ARHGAP21, GPSM2, FOXK1,
NDUFA5P2, DYRK1A, CH507-396I9.7, UHMK1, CPAP, SERTAD2, JRK, TOPBP1, SUPT20H, RP11-29H23.7, RP4-714D9.4, PHB1P9, AKAP11, LLNLF-173C4.1, BLOC1S5-TXNDC5, ASPM, OR9A3P, RP11-666F17.2, GTF2I, NFAT5, RP11-395P16.1, SMC4, NOTCH2NLA, JADE3
